Organism: Homo sapiens
Source: Enrichr library Rummagene transcription factors
Set type: gene sets mined from supplementary tables of open-access papers
Resource: https://rummagene.com/

Genes (28):
HSP90AA4P, NCOA2, HSP90AA1, NR2F1, NEDD8, SMARCA4, EP300, POLR2B, SP1, AHRR, SUMO1, HAT1, ARNT, RELA, NCOA3, TBP, NCOA1, AIP, POLR2C, RB1, NRIP1, AHR, PTGES3, NCOA7, GTF2B,
NCOR2, POLR2A, ESR1

Gene set: PMC4259415-oncotarget-05-10198-s002.xlsx-Sheet1-AHR Pathway AHR
Study: PMC4259415
